Organism: Homo sapiens
Source: Human Phenotype Ontology gene annotations

Genes with this phenotype in their diseases (1):
- AIFM1 (apoptosis inducing factor mitochondria associated 1): X-linked hereditary sensory and autonomic neuropathy with hearing loss (OMIM:300614)

Further genes annotated to more specific terms (5):
- FOXL1 (forkhead box L1)
- OTOF (otoferlin)
- DIAPH3 (diaphanous related formin 3)
- MPDU1 (mannose-P-dolichol utilization defect 1)
- PRORP (protein only RNase P catalytic subunit)

Phenotype: Abnormal middle ear reflexes
Identifier: HP:0004454
Parent terms: is a Functional abnormality of the middle ear
Child terms with annotated genes: Abnormality of the acoustic reflex (5)
